# nuclear pore cytoplasmic filaments

Organism: Homo sapiens
Source: Gene Ontology annotations
Aspect: cellular component
Evidence codes: IBA biological aspect of ancestor; IDA direct assay; IEA electronic annotation

Filamentous extensions on cytoplasmic face of the nuclear pore complex (NPC). In S. cerevisiae, Nup159p, Nup82p, and Nup42p contribute to the cytoplasmic filaments. In vertebrates, Nup358 is a major component.

Genes annotated directly (3):
- RANBP2 (RAN binding protein 2): part of, IDA PMID:7603572; IEA
- NUP98 (nucleoporin 98 and 96 precursor): part of, IBA
- GLE1 (GLE1 RNA export mediator): part of, IBA

Identifier: GO:0044614
Synonyms: cytoplasmic fibers of the NPC; cytoplasmic fibers of the nuclear pore complex
Parent terms: is a nuclear protein-containing complex; part of nuclear pore
